Compounds and their targets, Probes & Drugs
Organism: Homo sapiens
Each line gives the genes, then the name.

MPI (biochemical pActivity 5.28) -> PD218567
MPI (biochemical pActivity 5.35); PMM2 (biochemical pActivity 4.02) -> PD230991
MPI (biochemical pActivity 5.97) -> ML096
MPL (agonist) -> hetrombopag
MPL (agonist; drug target) -> hetrombopag
MPL (cellular pActivity 5.52) -> Calmagite
MPO (biochemical pActivity 4.82) -> PD217941
MPO (biochemical pActivity 5.12); CYSLTR1 (biochemical pActivity 6.18) -> CI-959
MPO (biochemical pActivity 5.79) -> PD231867
MPO (biochemical pActivity 6.05) -> PD217051
MPO (biochemical pActivity 6.1) -> N2-n-Butylindazolone
MPO (biochemical pActivity 6.37) -> PD226798
MPO (biochemical pActivity 6.52) -> p-Aminobenzohydrazide
MPO (biochemical pActivity 6.64) -> PD217979
MPO (biochemical pActivity 7.54); SLC6A4 (cellular pActivity 7.54) -> PD119536
MPO (biochemical pActivity 7.82; cellular pActivity 4.96); TPO (biochemical pActivity 4.96; cellular pActivity 5.89); CYP3A4 (biochemical pActivity 4.72) -> AZM198
MPO (biochemical pActivity 7.95); SLC6A4 (cellular pActivity 8.1) -> PD119537
MPO (covalent; biochemical pActivity 5.21) -> PD138631
MPO (covalent; biochemical pActivity 5.63) -> PD138815
MPO (covalent; biochemical pActivity 6.01) -> PD138814
MPO (covalent; biochemical pActivity 6.14) -> PF-1355
MPO (covalent; biochemical pActivity 6.22) -> PD138630
MPO (covalent; biochemical pActivity 6.26) -> PD138816
MPO (covalent; biochemical pActivity 6.53) -> PD138629
MPO (inhibitor; biochemical pActivity 6.2; drug target) -> Verdiperstat
MPO (inhibitor; biochemical pActivity 6.7; cellular pActivity 4.54); TPO (cellular pActivity 5.52) -> AZD5904
MPO (inhibitor; biochemical pActivity 6.8) -> aminopyridine 2
MPO (inhibitor; covalent; biochemical pActivity 6.5; cellular pActivity 4.45); TPO (cellular pActivity 6.0) -> PF-06282999
MPPR (substrate; covalent) -> PD193796
MPPR (substrate; covalent) -> PD193857
MPST (inhibitor; biochemical pActivity 5.57) -> I3MT-3
MR1 (activator; covalent) -> PD193821
MR1 (activator; covalent) -> PD194297
MR1 (activator; covalent) -> PD195322
MR1 (activator; covalent) -> PD195323
MR1 (activator; covalent) -> PD195324
MR1 (activator; covalent) -> PD195329
MR1 (activator; covalent) -> PD195332
MR1 (activator; covalent) -> PD195334
MR1 (activator; covalent) -> PD195335
